GO term: oxidoreductase activity, acting on the CH-CH group of donors, NAD or NADP as acceptor
Species: Mus musculus
Database: Gene Ontology annotations
Description: Catalysis of an oxidation-reduction (redox) reaction in which a CH-CH group acts as a hydrogen or electron donor and reduces NAD or NADP.
Identifier: GO:0016628
Parent terms: is a oxidoreductase activity, acting on the CH-CH group of donors
Child terms with annotated genes: Delta24(24-1) sterol reductase activity (1); biliverdin reductase [NAD(P)H] activity (2); 2,4-dienoyl-CoA reductase (NADPH) activity (2); enoyl-[acyl-carrier-protein] reductase [NAD(P)H] activity (2); dihydropyrimidine dehydrogenase (NADP+) activity (1); cis-1,2-dihydro-1,2-dihydroxynaphthalene dehydrogenase activity (1); trans-2-enoyl-CoA reductase (NADPH) activity (3); 2-alkenal reductase [NAD(P)H] activity (1); enone reductase activity (13); 12-hydroxyheptadecatrienoic acid synthase activity (3); trans-1,2-dihydrobenzene-1,2-diol dehydrogenase activity (10); 15-oxoprostaglandin 13-reductase [NAD(P)+] activity (3); 7-dehydrocholesterol reductase activity (1); Delta14-sterol reductase activity (2); Delta24-sterol reductase activity (1); very-long-chain enoyl-CoA reductase activity (2); RNA dihydrouridine synthase activity (4); polyprenol dehydrogenase (NAD+) activity (1); dolichal reductase (NADPH) activity (1); polyprenal reductase activity (1)
Aspect: molecular function
Evidence codes: IEA electronic annotation; IMP mutant phenotype; ISO sequence orthology; ISS sequence or structural similarity

Genes annotated directly (4):
- Srd5a3 (steroid 5 alpha-reductase 3): enables, ISS; IEA; ISO
- Bdh2 (3-hydroxybutyrate dehydrogenase, type 2): enables, IMP PMID:20550936
- Dhcr7 (7-dehydrocholesterol reductase): enables, IMP PMID:20804844; IEA; ISO (occurs in endoplasmic reticulum membrane) PMID:34098080
- Dhcr24 (24-dehydrocholesterol reductase): enables, IMP PMID:16407971; IEA; ISO PMID:11519011

Genes annotated directly: enables, IEA (4):
- Lbr (lamin B receptor)
- Ptgr1 (prostaglandin reductase 1)
- Ptgr2 (prostaglandin reductase 2)
- Tm7sf2 (transmembrane 7 superfamily member 2)

Further genes annotated to more specific terms (33):
Mecr, Blvrb, Ptgr3, Akr1b1, Akr1c18, Fasn, Dus2, Dus4l, Akr1d1, Srd5a1, Akr1c21, Dpyd, Tecr, Tecrl, Decr1, Akr1cl, Dus3l, Dus1l, Dhdh, Ptges2, Srd5a2, Dhrsx, Akr1c19, Pecr, Cyp2s1,
Akr1c6, Decr2, Akr1c14, Akr1c13, Akr1c12, Blvra, Tbxas1, Akr1c20
